# FOXB1 (forkhead box B1)

Organism: Homo sapiens
Source: ChEA3 tissue library, retina
Content: genes co-expressed with the factor in samples of this tissue

Co-expressed genes (300):
SLCO1B3, SLCO1B7, OR51B4, KPRP, SPANXN4, OR51B5, LCE3D, SPANXN3, RP11-125O5.2, LCE2A, SPANXD, AC093106.4, SLCO1B1, LCP1, CYP2C60P, SPANXA1, SPANXA2, DEFB103B, RP11-1079J22.1, COX7BP1, DEFB103A, VN1R92P, RP11-295P22.2, ABBA01000934.1, LCE3A,
RP11-545J16.1, LA16C-13E4.3, RP11-114H23.3, RP11-195C7.3, DIRC3, LCE4A, LCE1E, TOPORSLP, IGKV1OR-3, ZYG11AP1, NTF6B, OXGR1, MAT1A, RP11-844P9.2, TRGV4, ZBED1P1, IGKV1OR-2, CCL24, TRGV5P, ATP5F1AP1, TMPOP1, AC009238.8, AC098826.5, RP11-241F15.9, CST2,
RP11-370I10.4, TMEM158, RP11-351O2.2, IL9RP3, SLAMF7, SPANXN2, RP5-849L7.1, PGBD4P8, NLRP10, CDK17, UBE2FP1, MAGEC2, IL1B, RP11-411G2.1, SPANXB1, MAGEC1, UBE2WP1, XKR3, IMPDH1P4, AC006548.19, MME, RP11-478L17.1, IGFL3, DDX39BP2, HMGB3P20,
RPL23AP68, CCRL2, XG, CLPSL2, DEFB122, PHLDA1, TMEM233, IL1RAPL1, DHFR2, KRTAP1-5, AC009237.16, RP11-651J20.1, SH2D1B, CTB-60B18.6, RP13-347D8.7, HOXB9, NDUFB9P2, TGIF2LX, SP140, BP-21264C1.1, CPA3, CD2, RP11-382A18.3, LLNLF-18A12.1, RP11-23J9.6,
CH507-42P11.2, RP11-396M11.1, RP11-564P9.1, TRGV5, RP11-208C17.4, BP-2168N6.3, SERINC2, RP4-733B9.1, RP11-475I24.7, SBK2, E2F7, OR51B2, RP4-655L22.4, FMNL1, AC100821.1, SH2D5, POP1, AOX1, RP11-201K10.3, ABHD5, TMEM270, TMEM156, AC073387.2, RAP1BP1, KRTAP1-1,
EBLN1, STEAP1B, C1QTNF2, KRTAP2-3, AC005077.14, ZDHHC20P1, CDK2, CIMAP1D, BNIP3P11, KRTAP2-1, SH2B3, RP11-927P21.4, RP11-864G5.7, CORO1C, CTB-31N19.2, RP11-241F15.1, DHRS7C, COX6CP13, CRB3P1, ADAMTS14, TRGV6, XXBAC-BPG170G13.31, RP11-756P10.1, RP11-110I1.5, NDUFA3P6,
AL050303.11, AC009518.3, FAM47C, AP1M2, SMCP, PCDH8P1, PTPN22, RP11-495P10.9, LCE1B, PGLYRP1, FOXM1, MGLL, PTP4A1P5, RP11-485B17.9, AC009237.6, RP1-7G5.5, RP11-468N14.7, LHB, RP11-121C1.1, RP11-362M19.1, PTPN11, IGKV1D-22, CTD-2533K21.2, DYRK3, DMRT3,
RP11-298A10.1, RP11-58A11.2, RP11-373E16.1, IMMP1LP1, ADORA2B, RP11-529A4.4, DYDC2, RP11-361F19.1, BRD7P6, ITPKA, PLA2G12AP1, RP11-121C6.4, CGB2, TMEM71, AP000445.1, CTA-276O3.4, HOXB8, RP1-258N20.3, STX2, ALX1, HMGA1P8, NLRP3, KMT5A, AC073135.8, CICP6,
UBE2D3P3, C1QTNF9B, BMAL2, ARL4C, TSPAN14, RFPL4A, RP11-874G11.1, CTB-147N14.4, AC016831.3, C6orf141, MARCHF4, SDC1, AC023347.2, RRS1, RP11-40F6.1, AC000078.5, AC009237.17, AC009238.7, TRIM6, MYH16, RPL18AP7, C2orf78, TRBV10-3, LDC1P, CFAP45,
KRTAP4-9, TFDP1, BNIP3P3, ATP8B1, CAB39P1, CAMK1G, STAMBPL1, STC1, UGCG, NUDT15, HERC4, ARPC3P1, GIMD1, RP11-703I16.3, RUNX1, TRGV1, RP11-573D15.1, SLC25A51, NHERF2, AC009518.2, SSX6P, CTB-60B18.23, PTGES3P5, FAABTP, NOTCH4,
PALM2AKAP2, ARHGAP27, NTAN1P3, BEND3P1, SPRING1, RP11-240G22.1, PTGES3, PLCZ1, RP11-864G5.8, KPNA7, DHH, OR51B3P, RP11-197O8.1, AC108059.2, PPFIBP1, RPS29P2, HMGB1P48, ADAMTS6, YWHAQP9, SLC45A3, TCEA1P4, GNB4, RP3-407E4.4, RP11-113D6.10, PCLAF,
PHLDA2, HCG9P5, POLR3G, CCNJL, ARHGAP29, HIF1A, OR10Y1P, SCN5A, SLCO6A1, ANKRD1, GLRX2, MCRIP2P1, ANKRD13A, DPP9, EDEM1, WNT3, HSPA12B, AC005077.5, CTA-714B7.4, CBFB, RP11-359H18.2, NEU2, AGTR1, EDN1, IGHVIII-82
